GWAS Catalog 2025
Organism: Homo sapiens
Source: Enrichr
Each entry lists genes mapped to variants associated with a trait.

PERIOPERATIVE MYOCARDIAL INFARCTION IN CORONARY ARTERY BYPASS SURGERY: HDAC4, RFXAP, PAPPA2, SMAD9, TRHDE, SEC24D
RHEUMATOID ARTHRITIS (RHEUMATOID FACTOR AND/OR ANTI-CCP SEROPOSITIVE): CD200R1, SMTNL2, HLA-DRB1, CDH6, GGT6
TYPE 1 DIABETES IN HIGH RISK HLA GENOTYPE INDIVIDUALS (TIME TO EVENT): TH, INS, ASCL2, RNASET2, PPIL2, PLEKHA1
WHITE COAT EFFECT (CLINIC DIASTOLIC BP MINUS AMBULATORY DIASTOLIC BP): PDCD6IP, PARP11, HLA-DPB1, RASGEF1B, VLDLR, CDH8
SYSTOLIC BP X EDUCATIONAL ATTAINMENT (SOME COLLEGE) INTERACTION (2DF): ANKRD34B, THSD7A, ARL4C, CDON, CDC14A
CHILDHOOD ASTHMA EXACERBATIONS IN LONG-ACTING BETA2-AGONIST TREATMENT: EPHA7, CLRN1, KLF7, TBX3, BUB3, RAB22A, RMDN2
ANTIDEPRESSANT TREATMENT RESISTANCE (GREATER THAN 2 DRUGS PRESCRIBED): SRPK1, ACADSB, HMX3, CNTN1, SLC26A8, MON1B
BMI X ENVIRONMENTAL FACTORS (INCLUDING PHYSICAL ACTIVITY) INTERACTION: SNRNP48, MTIF3, EFNB2, ISX, ZNF787, GJB5
CHRONIC PERIODONTITIS (MEAN INTERPROXIMAL CLINICAL ATTACHMENT LEVEL): NELL1, ASH1L, DISC1, IRX1, TSNAX, RNF144B
DIASTOLIC BP X SMOKING STATUS (EVER VS NEVER) INTERACTION (1DF TEST): UMOD, GPR139, PDILT, GP2, PCDH7
AGE-RELATED COGNITIVE DECLINE (GLOBAL COGNITION) (SLOPE OF Z-SCORES): CREB5, ARPP21, PRR16, FAM170A, NEBL, STAC
CURRENT CIGARETTES PER DAY IN CHRONIC OBSTRUCTIVE PULMONARY DISEASE: SETX, IREB2, SOCS5, BST1, CD96, PCDH9, NTNG2, CHRNA3
SENSORY DISTURBANCES AFTER BILATERAL SAGITTAL SPLIT RAMUS OSTEOTOMY: ZPLD1, CLEC12B, CSF1, STAT6, STK32B, ARID1B
SEVERE COVID-19 INFECTION WITH RESPIRATORY FAILURE (ANALYSIS II): SLC6A20, CXCR6, CCR9, FYCO1, XCR1, ABO, LZTFL1
CHANGE IN SERUM METABOLITE LEVELS: TNIK, LIPC, FADS1, FADS2, PDZRN4
CEREBRAL AMYLOID ANGIOPATHY X SEX INTERACTION IN ALZHEIMERS DISEASE: FAM124A, PMS1, ARHGAP23, KCNH8, ADCY9, ELMOD1, HPCAL1, ADH1C
RAPID FUNCTIONAL DECLINE IN SPORADIC AMYOTROPHIC LATERAL SCLEROSIS: FKBP7, OSBPL6, PRKRA, TTN, PLEKHA3, PJVK
INTERLEUKIN-1-RECEPTOR ANTAGONIST LEVELS: IL36RN, IL36B, IL1A, ASB3, SLC26A11, IL38, CHAT, KLRK1
PNEUMOCOCCAL MENINGITIS: ME2, ROS1, TBC1D22A, GPHN, RGS17
LEFT SUPERIOR TEMPORAL GYRUS THICKNESS (SCHIZOPHRENIA INTERACTION): SPACA1, SALL1, SLC30A8, EFNB2, CXCL12
SUBJECTIVE RESPONSE TO LITHIUM TREATMENT IN BIPOLAR DISORDER: ADCY1, USO1, FRG2, IGFBP1, G3BP2, IGFBP3, ODAPH, CDKL2
STEVENS-JOHNSON SYNDROME AND TOXIC EPIDERMAL NECROLYSIS (SJS-TEN): CCHCR1, HLA-C, POU5F1, TCF19, PSORS1C1
AMYOTROPHIC LATERAL SCLEROSIS IN C9ORF72 MUTATION NEG INDIVIDUALS: CREB5, BOD1L1, TSPEAR, TBC1D1, LRRC3
GLP-1 LEVELS IN RESPONSE TO ORAL GLUCOSE TOLERANCE TEST (FASTING): GPT, ZFAND2A, POLR1C, UNCX, RAPGEF4
TIME-DEPENDENT CREATININE CLEARANCE RESPONSE TO TENOFOVIR IN HIV: TRPM3, TTLL7, KLF9, ADGRL2, TMEM132B, TMEM132C
MEDICATION USE (DRUGS AFFECTING BONE STRUCTURE AND MINERALIZATION): FMN2, ZBTB40, LRP5, NFATC1, AKAP11, BTNL2, WNT16, MEPE
BIPOLAR DISORDER LITHIUM RESPONSE (CATEGORICAL) OR SCHIZOPHRENIA: MYO1H, MEF2C, ERCC4, GRAMD1B, ADAMTSL3, EPHX2
LDL LEVELS X THIAZIDE OR THIAZIDE-LIKE DIURETICS USE INTERACTION: PITPNM3, KIAA0753, MED31, TXNDC17, FLVCR2, BATF, SLC13A5
RESPONSE TO (PEGYLATED) INTERFERON IN HBEAG-POSITIVE HEPATITIS B: SH3RF2, KCTD16, PRELID2, YIPF5, PLAC8L1, PRDM1, PREP, GRXCR2
PARENT OF ORIGIN EFFECT ON RECEPTIVE LANGUAGE ABILITY (PATERNAL): ENOX1, GRM6, LCOR, TCHH, ACTG2, SCNN1G, MUC19
ANTIDEPRESSANT TREATMENT RESISTANCE (NUMBER OF DRUGS PRESCRIBED): TRIO, COL13A1, FAM241B, ACADSB, DNAH5, HMX3
HIPPOCAMPAL TAIL VOLUME (CORRECTED FOR TOTAL HIPPOCAMPAL VOLUME): CDKN2C, FAF1, SLC4A10, DPP4, ARB2A, DMRTA2, DACT1, POU5F2
CEREBROSPINAL FLUID T-TAU LEVELS IN ALZHEIMERS DISEASE DEMENTIA: ARK2C, DROSHA, PDZD2, LOXHD1, GOLIM4
CEREBROSPINAL FLUID P-TAU LEVELS IN ALZHEIMERS DISEASE DEMENTIA: MCTP2, IL9, SLC25A48, MUC15, ANO3, CXCL14, NR2F2
BIPOLAR DISORDER LITHIUM RESPONSE (CONTINUOUS) OR SCHIZOPHRENIA: ADCY1, MAIP1, ZNF804A, HLA-DMA, FAM177A1, CCNH, FAM178B
SPONTANEOUS PRETERM BIRTH (PRETERM BIRTH): ADGRL2, SORL1, SMAD9, RNASET2, MAN1A1
FUNCTIONAL IMPAIRMENT IN MDD, BIPOLAR DISORDER AND SCHIZOPHRENIA: ST3GAL1, ANKFY1, ADAMTS16, FCGR3A, HSPA6, FCGR2A, CYB5D2, ZZEF1
SCHIZOPHRENIA (INFLAMMATION AND INFECTION RESPONSE INTERACTION): SGPP2, SLC2A12, GLT1D1, MOGAT1, FARSB, TMEM132D, SGK1
GLUCOCORTICOID RECEPTOR GENE EXPRESSION IN B-CELL PRECURSOR ALL: PLEKHA8, LDB2, SLC41A2, CYP2C9, POP1, WHRN
CV-A6-ASSOCIATED HAND, FOOT, AND MOUTH DISEASE (SEVERE VS MILD): LPP, HDAC4, PMEPA1, EPHB1, XKR6
